Disease: familial hemophagocytic lymphohistiocytosis 3
Species: Xenopus laevis
Database: Alliance of Genome Resources disease annotations
Description: A hemophagocytic lymphohistiocytosis that has material basis in a mutation of the UNC13D gene on chromosome 17q25.1.
Identifier: DOID:0110923
Synonyms: FHL3; HLH3; HPLH3; UNC13D-RELATED CONDITION
Parent terms: is a autosomal recessive disease; is a Familial Hemophagocytic Lymphohistiocytoses
Evidence codes: IEA electronic annotation

Associated genes (1):
- unc13d.L (unc-13 homolog D L homeolog): implicated via orthology, IEA based on UNC13D (Hsa)
